Talaromyces marneffei ATCC 18224: curated Gene Ontology annotations
Source: UniProt-GOA
Evidence codes: EXP inferred from experiment; ISS sequence or structural similarity

cytoplasm (cellular component, GO:0005737)
- sodA (Superoxide dismutase [Cu-Zn]): located in, ISS

endoplasmic reticulum membrane (cellular component, GO:0005789)
- sec11 (Signal peptidase complex catalytic subunit sec11): located in, ISS

extracellular region (cellular component, GO:0005576)
- ecm14 (Inactive metallocarboxypeptidase ecm14): located in, ISS

vacuolar membrane (cellular component, GO:0005774)
- PMAA_024220 (Vacuolar membrane protease): located in, ISS

vacuole (cellular component, GO:0005773)
- ecm14: located in, ISS

iron-sulfur cluster assembly (biological process, GO:0016226)
- nar1 (Cytosolic Fe-S cluster assembly factor nar1): involved in, ISS

iron-sulfur cluster binding (molecular function, GO:0051536)
- nar1: enables, ISS

metallocarboxypeptidase activity (molecular function, GO:0004181)
- ecm14: NOT enables, ISS

nitrilase activity (molecular function, GO:0000257)
- PMAA_032480 (Nitrilase): enables, EXP PMID:23475593; enables, EXP PMID:21892598

signal peptidase activity (molecular function, GO:0009003)
- sec11: enables, ISS

superoxide dismutase activity (molecular function, GO:0004784)
- sodA: enables, ISS
